# abnormal ovarian secretion

Organism: Mus musculus (genes given as human orthologs)
Source: Harmonizome dataset MPO Gene-Phenotype Associations
Set type: phenotype
Association: gene-phenotype associations from phenotyping studies of knockout mice
Measurement: association by various assays depending on phenotype

anomaly in the production and/or release of hormones from ovarian tissue (Mammalian Phenotype Ontology, MP_0002783)

Genes (8):
- CHST8 (carbohydrate sulfotransferase 8)
- FSHR (follicle stimulating hormone receptor)
- GSX1 (GS homeobox 1)
- LHCGR (luteinizing hormone/choriogonadotropin receptor)
- NPC1 (NPC intracellular cholesterol transporter 1)
- PTGFR (prostaglandin F receptor)
- RSPO1 (R-spondin 1)
- ZGLP1 (zinc finger GATA like protein 1)

Link: http://www.informatics.jax.org/searches/Phat.cgi?id=MP:0002783
